# nonphotosensitive trichothiodystrophy

Organism: Caenorhabditis elegans
Source: Alliance of Genome Resources disease annotations
Evidence codes: IEA electronic annotation

A trichothiodystrophy characterized by absence of extreme sensitivity to UV radiation.

Associated genes (1):
- tars-1 (Threonine--tRNA ligase, cytoplasmic;threonine--tRNA ligase): implicated via orthology, IEA based on THS1 (Sce)

Further genes annotated to more specific terms (4):
mars-1, rnf-113, gtf-2E2, aars-2

Identifier: DOID:0111867
Synonyms: ABHS; Amish Brittle Hair Brain Syndrome; Amish Brittle Hair Syndrome; BIDS; BIDS BRITTLE HAIR-IMPAIRED INTELLECT-DECREASED FERTILITY-SHORT STATURE SYNDROME; BIDS Syndrome
Parent terms: is a trichothiodystrophy
Child terms with annotated genes: nonphotosensitive trichothiodystrophy 8 (1); nonphotosensitive trichothiodystrophy 9 (1); nonphotosensitive trichothiodystrophy 5 (1); nonphotosensitive trichothiodystrophy 7 (1); nonphotosensitive trichothiodystrophy 6 (1)
